Transcription factor: TIGD1 (tigger transposable element derived 1)
Species: Homo sapiens
Database: ChEA3 tissue library, colon
Content: genes co-expressed with the factor in samples of this tissue

Co-expressed genes (300):
ERVW-1, ZNF471, UNC80, AP002962.1, TRAPPC3L, AC008072.1, EPPIN, CFAP69, CYP46A1, FGF13, FBXO15, RP11-453N18.1, AKR1B15, CCDC30, CYB5R5, CCDC144A, EFCAB3, SPATA6L, POU5F2, CTCFL, ZNF37A, KCNB1, SPTLC3, ZNF780A, CFL1P1,
NXNL2, EFCAB6, CTD-2554C21.2, PGBD2, ADAM32, CCDC169, ASPA, ZNF37BP, AC000367.1, CLN5, INTU, KLRD1, TPH2, HTN1, LCLAT1, GALR1, KCNV1, CACNB4, ZNF480, AL023806.1, ADAMTS16, TTC34, CFAP251, SLC22A25, RP11-484L7.2,
SRD5A1, GPR137C, KIR3DX1, SLC1A6, TMC2, STK33, TOGARAM2, HTRA4, KCNMB3, TEX9, RGSL1, TMEM213, XRCC2, ATP5F1AP10, APOL4, SLFN12L, ZC3H11D, OLA1P3, TCTN1, PUS7L, HNRNPA1P54, RPS4XP5, LDHAL6CP, SCRG1, DYNAP,
ZDHHC15, PLEKHD1, IQCF3, ZNF562, FAM241A, FAM228B, CFAP221, ANKRD20A19P, ZSCAN30, NTRK3, MCF2L2, CCDC122, KYNU, POTEC, GTF2IP7, KIF6, RP11-749H20.3, SSTR2, GCSAML, PLEKHA5, ANKRD20A3P, MAGI2, WHAMMP2, RDH16, TECRL,
SULT1C5P, OPRM1, MTRFR, UNC13C, RP11-169L17.3, GADL1, ZNF445, FAM47E, ZNF670-ZNF695, ZNF333, FBXW12, PKD1L2, CSMD3, NEGR1, ZNF493, TMPRSS11B, TPRXL, TTC7B, GVQW1, FRK, PCDHA4, NFX1, LINC02898, SFXN2, ARHGAP28,
SUCLG2P4, BEND6, SHC4, ZNF542P, SLC7A14, FAM227A, KCNA7, CASP14, TCAF2, HYDIN, WHAMMP3, CCDC144BP, ST8SIA5, SZT2, TEX35, TPTE, ZNF667, PLEKHA1, KLF8, NOPCHAP1, CHRM5, DELEC1, CTD-2206N4.4, METTL8, WTIP,
ZFP42, SCART1, PINLYP, CACNA1A, AC004076.7, RPAP2, RP5-1000K24.2, L2HGDH, RP11-99A14.1, CCDC125, GLB1L3, C2orf92, PPP5D1P, CCDC38, CPN2, RP11-646I6.3, GRM6, ZYG11A, ZNF382, TRMT9B, SCD5, ABCA9, LDHAL6A, RP11-574M7.1, ANKLE1,
FNTA, DRC8, MIPOL1, PATE4, RP11-9J18.1, DDHD1, GLIPR1L2, PLA2G2C, KIAA2012, BEST3, SEC14L6, CCL16, A2ML1, NANOG, PARP15, YWHAQP5, TPTE2P2, IGFL4, ZNF99, DENND2C, MYO16, RP11-386I23.1, ZNF626, MGAT4C, PRDM5,
SLITRK5, APELA, GRM1, RP11-44F14.1, AP003068.18, VN2R3P, INO80C, FYB2, AGBL1, PRDM14, CEP126, ANKRD18B, OR7D2, ZNF285, RILPL1, ZP2, EFCAB12, CEP89, PDE11A, XKR5, FAM186A, RP11-74M13.4, ADGRD2, METTL6, CFAP92,
RP5-1063M23.3, SNTN, EML6, AC008132.13, ZNF774, AP4S1, ZFP82, RHD, CLLU1, SLC22A2, HRH4, CYP4F8, TP63, PGBD4, ZNF826P, EFHC1, BSND, AP006285.1, AP006285.2, C2orf81, AVL9, SNX31, SLC4A8, CFAP74, SCAND2P,
ZNF527, PLA2G4D, CRPPA, ZKSCAN3, OR7A5, ZNF891, ZNF470, CRISP1, C8orf34, KAT7, OR11A1, FAR2P1, CCDC83, EYS, RP11-455G16.1, CDK4P1, ZNF419, ACOXL, CFAP107, TNFRSF9, TPTEP1, NDE1P2, ZNF233, SLC16A10, GOLGA8IP,
PDE4DIP, KCNH5, CIMIP5, SLC4A5, ACBD7, ANKRD30A, CAPS2, FAM151B, ORC4, ZNF621, NPAP1, RP11-124L9.2, FOXL2NB, RP11-15J10.8, CSPG4P12, TBC1D7, RP11-58E21.1, ZNHIT3, MPPED2, ASB3, LPIN1, SV2C, USP8, ZNF568, ADCY2
